CCAGUGU
Sus scrofa, miEAA, miRBase Seed family mature

microRNAs (2):
- ssc-miR-199a-5p
- ssc-miR-199b-5p
